PMC10290283-biol-2022-0622-sm3.pdf-314-SGK1 SGK1
Homo sapiens, Enrichr library Rummagene kinases

Study: PMC10290283
Set type: gene sets mined from supplementary tables of open-access papers
Resource: https://rummagene.com/

Genes (47):
ABHD10, ADGRG6, ARHGEF18, BACE1, CFAP90, CNTFR, CSH1, CSH2, CSHL1, CSMD2, DAG1, EIF2AK1, FASTKD2, GAPDH, GH1, GH2, GPHB5, HACL2, HMGCS1, HNRNPA1, HNRNPA1L2, HNRNPA1L3, HSCB, HSPBP1, JAM3,
LRRIQ3, MAP2K6, NCS1, NEURL3, NTN3, OR52A5, PCDHB11, PCDHB12, PEPD, PLK4, PPIP5K2, PPP2R3C, PPTC7, S1PR5, SLC25A29, SMARCA1, SNX29, SNX29P2, SPPL2A, TBC1D20, TMEM143, TMEM243
